# RNA endonuclease activity producing 5'-phosphomonoesters, hydrolytic mechanism

Organism: Dictyostelium discoideum
Source: Gene Ontology annotations
Aspect: molecular function
Evidence codes: IBA biological aspect of ancestor

Catalysis of the hydrolysis of ester linkages within ribonucleic acids by creating internal breaks to yield 5'-phosphomonoesters.

Genes annotated directly: enables, IBA (5):
DDB_G0270070, DDB_G0273165, DDB_G0273907, DDB_G0275469, DDB_G0281695

Further genes annotated to more specific terms (21):
DDB_G0269426 DDB_G0276531 DDB_G0276633 DDB_G0277337 DDB_G0277705 DDB_G0280259 DDB_G0287135 DDB_G0288027 DDB_G0289215 DDB_G0290623 DDB_G0291496 drnA-1 drnA-2 drnB drpp20 drpp30 drpp40 pop1 pop4 pop5 rnaseh2a

Identifier: GO:0016891
Synonyms: endoribonuclease activity, producing 5'-phosphomonoesters
Parent terms: is a RNA endonuclease activity; is a hydrolase activity, acting on ester bonds
Child terms with annotated genes: RNA-DNA hybrid ribonuclease activity (2); ribonuclease III activity (7); ribonuclease P activity (7); RNA lariat debranching enzyme activity (1); 3'-tRNA processing endoribonuclease activity (4)
